microRNA set: Klhl23
Species: Mus musculus
Database: miEAA, miRTarBase mature

microRNAs (8):
- mmu-miR-466i-5p
- mmu-miR-466d-5p
- mmu-miR-466f
- mmu-miR-324-3p
- mmu-miR-15a-5p
- mmu-miR-466l-5p
- mmu-miR-466k
- mmu-miR-696
